Organism: Homo sapiens
Source: Probes & Drugs

Targets (4):
- OPRD1 (opioid receptor delta 1): cellular pActivity 4.48
- OPRK1 (opioid receptor kappa 1): cellular pActivity 4.71
- OPRL1 (opioid related nociceptin receptor 1): cellular pActivity 5.76
- OPRM1 (opioid receptor mu 1): cellular pActivity 4.94

Compound: PD179478
